Organism: Homo sapiens
Source: MSigDB 2026.2.Hs, GO molecular function

Members (13):
AIFM1, CYB5R4, CYBB, DUOX1, DUOX2, FMO5, KMO, MICAL1, MICAL2, NOX1, NOX3, NOX4, PYROXD1

Set: GOMF_NAD_P_H_OXIDASE_H2O2_FORMING_ACTIVITY
NAD(P)H oxidase H2O2-forming activity
Exact source: GO:0016174
